# alcoholic cardiomyopathy

Organism: Mus musculus
Source: Rat Genome Database disease ontology annotations
Evidence codes: IEP expression pattern; ISO sequence orthology

Disease of CARDIAC MUSCLE resulting from chronic excessive alcohol consumption. Myocardial damage can be caused by: (1) a toxic effect of alcohol; (2) malnutrition in alcoholics such as THIAMINE DEFICIENCY; or (3) toxic effect of additives in alcoholic beverages such as COBALT. This disease is usually manifested by DYSPNEA and palpitations with CARDIOMEGALY and congestive heart failure (HEART FAILURE).

Genes annotated directly (11):
- Pparg (peroxisome proliferator activated receptor gamma): ISO PMID:18783396
- Smad3 (SMAD family member 3): ISO PMID:19080654
- Nos1 (nitric oxide synthase 1, neuronal): ISO PMID:17607508
- Agt (angiotensinogen): ISO from CTD PMID:22497828
- Ace (angiotensin I converting enzyme): ISO from GAD PMID:15118671
- Atg3 (autophagy related 3): treatment, IEP PMID:29039471
- Rxra (retinoid X receptor alpha): ISO PMID:19791468
- Becn1 (beclin 1, autophagy related): treatment, IEP PMID:29039471
- Atg7 (autophagy related 7): treatment, IEP PMID:29039471
- Tnxb (tenascin XB): ISO PMID:19080654
- Slc25a4 (solute carrier family 25 (mitochondrial carrier, adenine nucleotide translocator), member 4): ISO PMID:21169901

Identifier: DOID:12935
Synonyms: alcohol-induced heart muscle disease; dilated cardiomyopathy secondary to alcohol
Parent terms: is a extrinsic cardiomyopathy; is a Alcohol-Related Disorders
